THAP6 (THAP domain containing 6)
Homo sapiens, ChEA3 tissue library, cervix

Content: genes co-expressed with the factor in samples of this tissue

Co-expressed genes (300):
PDE6A, SAR1B, GABPB2, TMEM116, SEC14L6, TRAPPC2, ZNF101, ZNF419, METTL2B, ZBTB8B, COX18, HNRNPA1P54, SSTR2, KCNA7, RP11-229P13.2, ZNF70, RNF125, ZNF506, DDX50P1, ZNF568, ZNF264, TSLIG3C, DUSP28, SAG, IFT22,
PGBD4, SYT5, AS3MT, NIBAN3, TIPE3, ZNF8, ZSWIM7, ILKAP, SLC14A1, ZNF99, SLC36A2, TAF8, MRPS17P1, HELB, TMEM41B, LRTOMT, RP11-473P24.2, C4orf36, TMEM266, SEPTIN14, HYKK, KIAA1210, BCAS4, MITD1, CCDC27,
ZNF321P, CA5A, ZNF397, MBD5, WDR17, WNT9B, RP11-58E21.1, DRAXIN, CPAMD8, TMEM67, DMC1, FUT2, USP9Y, FAM161A, DPH6, RSPH3, ZDHHC15, ATG10, RP11-111M22.2, GRAMD4P3, LRMDA, RP11-791G16.2, CALCOCO2, ZNF726, SULT2A1,
ZNF826P, GFOD2, RPLP0P2, OLA1P2, LMOD3, PCBD2, CYP2B6, RAD51C, PPM1K, SLC19A3, QTRT2, CTB-134H23.3, ZNF543, ORAI2, KBTBD12, NDUFV3, GNG4, OTUD6A, PDE4C, RP4-701O16.5, CCDC150, GPR157, AC136289.1, GNRHR2, LRRC57,
DYNC2LI1, YIPF4, RPL21P122, ENDOV, FNBP1P1, RP5-1000K24.2, ZNF716, ZNF843, EIF1AY, ATCAY, SNX29P2, CRX, OPA3, DZANK1, RP11-74M13.4, ZNF677, PLXDC1, PCDHB16, THAP5, ZNF667, ZC3H12D, NUP42, NDUFA9, SLC35E2A, HINFP,
CLN8, LIN28A, EXOSC1, KANK3, CFAP251, PCDHGA8, HMGB1P39, BCDIN3D, DCUN1D3, ZNF26, CCDC30, PGM5P2, EMC3-AS1, ABHD1, RP11-648O15.1, AP006285.1, AP006285.2, KAT7, ALG11, AP4S1, ILDR1, ZMYM6, ZNF556, GPALPP1, DNAH9,
AC111200.2, POLN, SLFN12L, CNKSR3, DRC8, SLC30A8, UGT1A1, ZC3H8, MTHFD2P1, USHBP1, HERC2P5, ZNF829, DNAH7, HERC2P8, ATP1A4, SENP2, PAPOLG, PCDH11X, ZNF268, EPHA10, TCEANC2, RP11-2I17.1, ZNF250, ZBTB25, SLC30A7,
ZNF487, CEP112, AIRIM, ZNF674, USP32P1, SFTPB, MRO, AC092933.4, RP11-153M7.3, PPP1R14BP2, CIART, CCDC141, LGI1, CTB-50L17.14, E2F5, LYRM4, TYW5, CHRNB4, AC007040.11, SLC11A1, CDC5L, ZNF552, ZNF440, LRRC37A5P, PDE1B,
PTPN2, CHRNA7, ACP3, RP11-231P20.6, DHODH, SNRPD1, ZNF432, CNTNAP2, MTND1P10, IFT20, ZNF669, PARP15, MPP4, ZNF554, NPM1P27, C15orf40, HTN1, DFFB, IGHVII-30-43, ASB3, VSIG1, FCGR2A, TMEM138, TFDP2, KCTD18,
PCDHB1, LRCH3, MTFMT, ZNF439, AL354828.1, GTPBP10, PLCE1, NWD1, ZNF793, FAM177A1, KCNJ6, CLEC3A, CLEC1A, KLRD1, SLC35E3, ACSBG1, COL28A1, PLA2G4D, RPS20P22, ABRAXAS1, LRRC25, SLC35D4, ZNF114, ZNF320, ZNF519,
PNLIPP1, MYOG, FSD2, DLEC1, TSLIG1, CCDC24, KCNG4, ZNF490, ALDH6A1, ZNF20, C12orf43, RPS11P6, COL9A1, SNX22, ASPA, HYLS1, LETM2, SLC52A1, CATSPER2, GSTT4, SLX4IP, ZRANB3, GCC2, PSPN, NBEAP1,
TMC1, KCNH6, COPS5, SLC60A1, NPAP1P2, TNFSF15, TTLL10, C10orf67, RNASEH2B, PLIN5, HNRNPA1P40, NOTO, SERF1A, AARD, CYB561A3, FREM2, RPAIN, GP2, PABIR3, TIAL1, FAM221A, PKNOX1, NSG1, TIMM50, XPNPEP3
